PMC4083110-supp M113.034876 mcp.M113.034876-9.xlsx-AR-KIT-MET-GAB1 BioGRID-SH2 Domain AR
Homo sapiens, Enrichr library Rummagene transcription factors

Study: PMC4083110
Set type: gene sets mined from supplementary tables of open-access papers
Resource: https://rummagene.com/

Genes (22):
PIK3R2, CRKL, SOCS1, SOCS6, YES1, SRC, MATK, TEC, PLCG1, CRK, LYN, INPPL1, GRB2, PIK3R1, PTPN11, SH2B2, GRB10, GRAP2, PTPN6, GRB7, LCK, SHC1
